Organism: Schizosaccharomyces pombe
Source: PomBase single-locus phenotype annotations

Genes whose perturbation gives this phenotype (1):
- spt6 (transcription elongation factor Spt6): spt6-1 (partial_amino_acid_deletion, Not assayed or wild type, Chromatin immunoprecipitation experiment) PMID:21844224

Further genes annotated to more specific terms (24):
abo1, ago1, amo1, cay1, clr3, clr4, dcr1, dpb3, dpb4, epe1, ers1, hht1, hht3, hrp3, lsd1, mcm2, mlo3, mrc1, msc1, pob3, rhp6, rix1, rpb2, snf5

Phenotype: abnormal histone H3-K9 trimethylation at centromere during vegetative growth
A cellular process phenotype observed in the vegetative growth phase of the life cycle in which the trimethylation of lysine at position 9 of histone H3 in centromeric regions is abnormal.
Identifier: FYPO:0000864
Synonyms: abnormal centromeric histone H3-K9 trimethylation during vegetative growth; abnormal histone H3 K9 trimethylation at centromere during vegetative growth; abnormal histone H3K9 trimethylation at centromere during vegetative growth; abnormal histone H3K9me3 at centromere during vegetative growth; abnormal histone lysine H3 K9 trimethylation at centromere during vegetative growth
Parent terms: is a abnormal histone H3-K9 trimethylation during vegetative growth
Child terms with annotated genes: abnormal histone H3-K9 trimethylation at centromere inner repeat during vegetative growth (5); increased histone H3-K9 trimethylation at centromere during vegetative growth (2); decreased histone H3-K9 trimethylation at centromere during vegetative growth (21); abnormal histone H3-K9 trimethylation at centromere outer repeat during vegetative growth (14)
